GO term: cell cycle switching, mitotic to meiotic cell cycle
Species: Mus musculus
Database: Gene Ontology annotations
Description: The process in which a cell switches cell cycle mode from mitotic to meiotic division.
Identifier: GO:0051728
Synonyms: conversion to meiotic cell cycle; entry into meiotic cell cycle; initiation of meiotic cell cycle
Parent terms: is a negative regulation of mitotic cell cycle; is a positive regulation of meiotic cell cycle; is a cell cycle switching
Child terms with annotated genes: germline cell cycle switching, mitotic to meiotic cell cycle (3)
Aspect: biological process
Evidence codes: IMP mutant phenotype

Genes annotated directly (1):
- Rbm46 (RNA binding motif protein 46): involved in, IMP PMID:36001654

Further genes annotated to more specific terms (3):
- Ythdc2 (YTH domain containing 2)
- Ovol1 (ovo like zinc finger 1)
- Meioc (meiosis specific with coiled-coil domain)
